Phenotype: nutrient uptake: decreased (glutathione)
Species: Saccharomyces cerevisiae S288C
Database: Saccharomyces Genome Database phenotype annotations
Parent terms: is a nutrient uptake: decreased

Genes whose perturbation gives this phenotype (1):
- OPT1 (oligopeptide transporter OPT1): reduction of function, classical genetics, pH 5.5 PMID:28389436; reduction of function, classical genetics, pH 8.0 PMID:28389436
